Transient receptor potential channel (TRP channel)
Therapeutic Target Database, clinical trial target



Drugs by highest clinical status
Phase 2: FLX-787 (agonist)
Investigative: HC-030031 (inhibitor)
